Disease: neurodevelopmental disorder with white matter abnormalities and gait disturbance
Species: Danio rerio
Database: Alliance of Genome Resources disease annotations
Description: An autosomal recessive intellectual developmental disorder characterized by macrocephaly, global developmental delay, impaired intellectual development, seizures, behavioral abnormalities, hypotonia, and gait disturbance that has material basis in homozygous or compound heterozygous mutation in the FAM177A1 gene on chromosome 14q13.
Identifier: DOID:0070820
Synonyms: NEDWMG
Parent terms: is a autosomal recessive intellectual developmental disorder; is a Neurologic Gait Disorders; is a Nervous System Malformations
Evidence codes: IEA electronic annotation

Associated genes (2):
- fam177a1b (family with sequence similarity 177 member A1b): implicated via orthology, IEA based on FAM177A1 (Hsa)
- fam177a1a (family with sequence similarity 177 member A1a): implicated via orthology, IEA based on FAM177A1 (Hsa)
